# autophagy of mitochondrion

Organism: Homo sapiens
Source: Harmonizome dataset GO Biological Process Annotations 2025
Set type: biological process
Association: gene-biological process associations from curated gene annotations
Measurement: association by literature curation

Genes (62):
- ARFIP2 (ARF interacting protein 2)
- RIMOC1 (RAB7A interacting MON1-CCZ1 complex subunit 1)
- PHB2 (prohibitin 2)
- ATG7 (autophagy related 7)
- ATG13 (autophagy related 13)
- ATG5 (autophagy related 5)
- ATG4D (autophagy related 4D cysteine peptidase)
- CLEC16A (C-type lectin domain containing 16A)
- CISD2 (CDGSH iron sulfur domain 2)
- WIPI1 (WD repeat domain, phosphoinositide interacting 1)
- USP30 (ubiquitin specific peptidase 30)
- ABI2 (abl interactor 2)
- GABARAP (GABA type A receptor-associated protein)
- GABARAPL1 (GABA type A receptor associated protein like 1)
- ULK3 (unc-51 like kinase 3)
- CDKN2A (cyclin dependent kinase inhibitor 2A)
- ATG2A (autophagy related 2A)
- RB1CC1 (RB1 inducible coiled-coil 1)
- FUNDC2 (FUN14 domain containing 2)
- MAP1LC3A (microtubule associated protein 1 light chain 3 alpha)
- ATG10 (autophagy related 10)
- MARK2 (microtubule affinity regulating kinase 2)
- SNX30 (sorting nexin family member 30)
- BECN2 (beclin 2)
- ULK1 (unc-51 like autophagy activating kinase 1)
- PRKN (parkin RBR E3 ubiquitin protein ligase)
- SPATA18 (spermatogenesis associated 18)
- CTSK (cathepsin K)
- TAFAZZIN (tafazzin, phospholipid-lysophospholipid transacylase)
- ATG4B (autophagy related 4B cysteine peptidase)
- OGT (O-linked N-acetylglucosamine (GlcNAc) transferase)
- FBXO7 (F-box protein 7)
- WDR45B (WD repeat domain 45B)
- BECN1 (beclin 1)
- GABARAPL2 (GABA type A receptor associated protein like 2)
- EIF2S1 (eukaryotic translation initiation factor 2 subunit alpha)
- SNX7 (sorting nexin 7)
- MAP1LC3B2 (microtubule associated protein 1 light chain 3 beta 2)
- SQSTM1 (sequestosome 1)
- ATG4C (autophagy related 4C cysteine peptidase)
- NIPSNAP2 (nipsnap homolog 2)
- ATG14 (autophagy related 14)
- ULK2 (unc-51 like autophagy activating kinase 2)
- ARHGAP26 (Rho GTPase activating protein 26)
- ATG2B (autophagy related 2B)
- NIPSNAP1 (nipsnap homolog 1)
- WIPI2 (WD repeat domain, phosphoinositide interacting 2)
- LRBA (LPS responsive beige-like anchor protein)
- FUNDC1 (FUN14 domain containing 1)
- ATG12 (autophagy related 12)
- WDR45 (WD repeat domain 45)
- FBXL4 (F-box and leucine rich repeat protein 4)
- MAP1LC3B (microtubule associated protein 1 light chain 3 beta)
- SPATA33 (spermatogenesis associated 33)
- PINK1 (PTEN induced kinase 1)
- MAP1LC3C (microtubule associated protein 1 light chain 3 gamma)
- ATG3 (autophagy related 3)
- BNIP3 (BCL2 interacting protein 3)
- ATG4A (autophagy related 4A cysteine peptidase)
- ATG9B (autophagy related 9B)
- ATG9A (autophagy related 9A)
- AMBRA1 (autophagy and beclin 1 regulator 1)

Link: http://amigo.geneontology.org/amigo/term/GO:0000422
